# oculopharyngodistal myopathy 2

Organism: Drosophila melanogaster
Source: Alliance of Genome Resources disease annotations
Evidence codes: IEA electronic annotation

An oculopharyngodistal myopathy that is characterized by onset of distal muscle weakness, mainly of the lower limbs, and/or ophthalmoplegia in the second or third decades of life, and that has material basis in heterozygous trinucleotide repeat expansion (GGC(n)) in the 5-prime untranslated region (UTR) of the GIPC1 gene on chromosome 19p13.

Associated genes (1):
- kermit (kermit): implicated via orthology, IEA based on GIPC1 (Hsa)

Identifier: DOID:0081298
Synonyms: GIPC1-RELATED CONDITION; OPDM2
Parent terms: is a autosomal dominant disease; is a oculopharyngodistal myopathy
